GO term: fatty acid beta-oxidation using acyl-CoA dehydrogenase
Species: Xenopus laevis
Database: Gene Ontology annotations
Description: A fatty acid beta-oxidation pathway in which the initial step of each oxidation cycle, which converts an acyl-CoA to a trans-2-enoyl-CoA, is catalyzed by acyl-CoA dehydrogenase; the electrons removed by oxidation pass through the respiratory chain to oxygen and leave H2O as the product. Fatty acid beta-oxidation begins with the addition of coenzyme A to a fatty acid, and ends when only two or three carbons remain (as acetyl-CoA or propionyl-CoA respectively).
Identifier: GO:0033539
Parent terms: is a fatty acid beta-oxidation
Aspect: biological process
Evidence codes: IEA electronic annotation

Genes annotated directly (3):
- etfb.L (electron transfer flavoprotein subunit beta L homeolog): acts upstream of or within, IEA
- acadm.L (acyl-CoA dehydrogenase medium chain L homeolog): acts upstream of or within, IEA
- acadm.S (acyl-CoA dehydrogenase medium chain S homeolog): acts upstream of or within, IEA
